hiv
Homo sapiens, Harmonizome dataset GeneRIF Biological Term Annotations

Set type: biological term
Association: gene-biological term associations from literature-supported statements describing functions of genes
Measurement: association by literature curation

Genes (377):
ABCB1, ACKR1, ACP3, ADA, ADAR, ADIPOQ, ALB, ALCAM, ANXA2, AP3D1, APOBEC3B, APOBEC3C, APOBEC3F, APOBEC3G, APOC3, APOE, APOL1, ATF4, B2M, B3GAT1, BACH2, BAK1, BANP, BBC3, BCL2,
BCL3, BDNF, BMPR2, BRD2, BRD4, BST2, CAMP, CASP1, CASP8, CAV1, CCL18, CCL2, CCL20, CCL28, CCL3, CCL3L1, CCL4, CCL5, CCNT1, CCR1, CCR2, CCR5, CCR6, CCR7, CD14,
CD163, CD207, CD209, CD27, CD274, CD28, CD300A, CD34, CD36, CD38, CD4, CD40LG, CD55, CD59, CD74, CD80, CD8A, CDK5, CDK9, CDKN2A, CEBPB, CETP, CFAP91, CFL1, CGAS,
CIITA, CLEC4M, CNOT1, CNR1, CNR2, COMT, CPSF3, CR2, CREBBP, CRLS1, CRP, CSF1, CSTB, CTLA4, CTNNB1, CTSK, CX3CL1, CX3CR1, CXCL12, CXCL13, CXCL16, CXCR2, CXCR3, CXCR4, CXCR5,
CYP1A1, CYP2B6, CYP3A4, DBN1, DCAF1, DDX1, DDX3X, DEFA5, DEFA6, DEFB1, DEFB4A, DIAPH2, DICER1, DIO2, DKK1, DMBT1, DNAL1, DPP4, DRAM1, DRD3, DYNC1I1, EDN1, EGR1, EGR2, EGR3,
EIF2AK2, EIF4G1, ELAVL1, ELL2, ENG, EOMES, EP300, ERVW-1, ESR1, EZH2, F11R, F3, FABP4, FAS, FASLG, FCER2, FCGR3A, FGF21, FKBP4, FLT1, FOXO3, FOXP3, FREM1, FUCA1, GH1,
GJA1, GLB1, GNAI1, GPR15, GPX3, GTF2H4, GZMB, HAMP, HAVCR2, HCP5, HDAC1, HEXA, HEXB, HLA-A, HLA-B, HLA-C, HLA-DPB1, HLA-DQB1, HLA-DRB1, HLA-F, HLA-G, HMGB1, HMOX1, HNRNPA1, HNRNPK,
HNRNPR, HNRNPU, HP, HPBP, HSD11B1, HSP90AB1, HSPB1, ICAM1, IDH1, IDO1, IFI16, IFNA1, IFNG, IFNL3, IGF1, IGF2R, IGFBP3, IKBKE, IL10, IL12B, IL12RB2, IL15, IL17A, IL18, IL1A,
IL2, IL21, IL22, IL27, IL2RA, IL2RG, IL4, IL6, IL7, IL7R, ILF3, IRF1, IRF3, ISG15, ITGA4, ITGB2, ITGB7, ITK, ITPA, KARS1, KAT2B, KCNMA1, KHDRBS1, KIR3DL1, KIR3DS1,
KLRC2, KMT2A, KPNA4, LARP7, LEP, LGALS3BP, LGALS9, LIMS1, LMNA, LPA, LRP1, MAN1A1, MAP4, MAPK1, MAPK14, MAPT, MBL2, MIF, MIR148A, MIR21, MMP1, MMP7, MMP9, MPL, MRC1,
MRC2, MRTFB, MSN, MST1R, MT-CO2, MTDH, MTOR, MUC5B, MUC7, MX1, MYBPC1, MYC, MYD88, NCOR2, NCR2, NEDD8, NEFL, NELFE, NFKB1, NMT1, NMT2, NPC1, NPC2, NR1I2, NR3C1,
NSMF, NT5E, NUCLEOLIN, NUP98, OPRK1, OPRM1, PABPC1, PANX1, PARD3B, PDCD1, PDYN, PHB1, PLAU, PLAUR, POLR1H, PPARG, PRF1, PRKCQ, PRKDC, PSIP1, PSMD7, PTGDS, PTGS2, PTMA, PTN,
PTPRC, RAB4A, RAC1, RIGI, RNF125, RNF2, ROBO1, ROBO4, RPS6KA3, RXRG, SAA1, SAMHD1, SDC2, SELP, SEMG1, SEMG2, SERPINA1, SERPINA5, SERPINE1, SETD7, SFTPD, SH3RF1, SIRT1, SLC11A1, SLC6A3,
SLIT2, SMARCD3, SNAP23, SOD2, SP1, SPP1, SST, STAT1, STAT3, STAT5A, SYK, TAC1, TARBP2, TBC1D20, TBX21, TCF7L2, TFRC, TGFB1, THPO, THY1, TIRAP, TLR2, TLR3, TLR4, TLR7,
TLR8, TLR9, TMED1, TNF, TNFRSF18, TNFRSF1B, TNFRSF8, TNFSF10, TNFSF11, TNFSF9, TNPO3, TP53, TRAF1, TREX1, TRIM25, TRIM5, UBD, VCAM1, VDR, VEGFA, WASF2, WEE1, WFDC1, XDH, XPO1,
ZAP70, ZC3H15
